Organism: Canis lupus familiaris
Source: Gene Ontology annotations
Aspect: biological process
Evidence codes: IBA biological aspect of ancestor; IEA electronic annotation

Genes annotated directly (4):
- ALDH4A1 (aldehyde dehydrogenase 4 family member A1): involved in, IEA
- DAO (D-amino acid oxidase): involved in, IBA; IEA
- LOC477562 (proline dehydrogenase 1, mitochondrial): involved in, IEA; IBA
- PRODH2 (proline dehydrogenase 2): involved in, IEA

GO term: L-proline catabolic process
The chemical reactions and pathways resulting in the breakdown of L-proline.
Identifier: GO:0006562
Synonyms: proline breakdown; proline catabolism; proline degradation
Parent terms: is a L-proline metabolic process; is a amino acid catabolic process; is a proteinogenic amino acid catabolic process
